Organism: Homo sapiens
Source: ChEA3 tissue library, other lower GI
Content: genes co-expressed with the factor in samples of this tissue

Co-expressed genes (300):
RP11-350E12.5, LAMTOR3P2, AL049794.1, PRR3, OTUD4P1, KRT8P48, KRTAP9-6, CHCHD3P3, SLC2A14, RPS4XP9, FSCN1P1, SNTG1, DYTN, MIP, DIPK1C, RP11-51L5.7, BCAP31P1, BTBD6P1, ZNF534, TM4SF19-DYNLT2B, RPL12P28, RPUSD1, RP11-409C19.2, DNAJC5B, PRR19,
CH507-9B2.4, HERC2P7, COMMD7, RHBDF1, ZNF618, TRBV4-1, BHLHA15, RP3-437C15.1, RP5-1047A19.6, RP11-571M6.15, LIMK1, CTXN1, ASGR1, DRD4, SLC9A5, MTND2P21, EHD2, PLEKHF1, ARMC9, RNF5P1, LCAT, MTHFD2P1, TSGA13, DIRAS3, ZNF366,
MECP2, FAM89B, FSCN2, GJC2, TTPA, MKRN9P, SAMD14, RBMS2, LRRC24, CLIP3, RP11-1166P10.1, KRT18P51, TBKBP1, ZNF541, CERCAM, MAST1, SPACA7, USP9YP3, LRCH3, EEF1DP4, AIPL1, UBALD1, EEF1B2P7, CNNM1, B3GNT9,
CD276, GRID1, AC006116.27, IER5L, KIAA0930, AC009967.3, DMWD, RP11-347C12.1, FAM24B, SHROOM1, RP11-173A6.2, PDE4A, CDSN, ZNF425, CH17-296N19.1, DUSP15, ARHGAP39, RP4-583P15.14, LYL1, ARHGEF10, ZPR1P1, VEGFB, ATXN2, PHLDA2, NUMBL,
CHST1, DLGAP4, KIRREL3, SYNPO2L, RP11-402J6.3, STC1, PML, BUD13P1, NPRL3, GPC1, DNAJC18, BRSK1, PEDS1, TWIST2, AC004980.10, BGN, PIK3IP1, PLA2G5, SSC5D, ICOSLG, FAM124A, SPDYE8, HNRNPABP1, PLEKHM2, PACS1,
AAK1, NOXO1, RP11-390M11.1, RILPL1, CHPF2, SRPK3, PCGF2, RHBDL1, FOSL1, CCDC9, CA6, LY6G6C, TCF7L1, CARM1, ZNF707, VASN, LRRC56, RP11-295K3.1, SCN5A, EVA1B, HOXC11, PDGFRB, RFNG, MARVELD1, ZC3H18,
NLRX1, CTD-2587H24.4, CAP2, MRC2, RP11-452K12.6, BTBD19, NFIC, FSCN1, RP11-296P7.4, SDAD1P1, PLEKHG2, RP11-624J6.2, EFHD1, GIPR, APEX2, RNF24, PTPRU, IPO7P1, RP11-20O24.1, RTF1, RP11-62E14.2, NPTXR, TRIM11, AHNAK2, UBE2I,
NACAD, ATOH8, LYNX1, FAM43A, P3H1, RBMS2P1, DND1, OSR2, CLCF1, FADS3, ZNF500, NT5M, SMPD1, PIP5K1C, RP11-651P23.2, UBE2NP1, SORBS3, RP11-496D1.2, NDRG4, ZYX, RP11-566K11.2, GS1-124K5.10, SNAI1, CAMK1G, RP11-290L7.5,
FAM114A1, EPS15L1, NKAIN2, BRD3, NACA4P, SNCB, CTD-2651B20.2, CD248, EIF3LP3, SCN1B, EEF1A1P26, MARCHF2, RPL31P15, ARID5A, APC2, DBN1, BDP1P, ACTG1P24, DDX54, TARS2, CIAPIN1P, TSPAN10, SLC35E4, RP5-859M6.1, PCYT1B,
NOTCH3, RBPMS, C15orf62, PEAR1, MTCO1P14, HNRNPCL1, RP11-348H3.2, BBC3, SNTA1, GNB5, MIEF2, RUSC2, RELA, ANGPTL4, WASH4P, RP11-621K7.1, EPHB6, WFDC6, AL135791.1, SNAP29, LIN52, SNX21, ACTG1P19, MMP2, DPH3P1,
GNAI2, PRICKLE4, PLCXD1, NTNG2, SPMIP8, DZIP1L, ARHGEF33, DEFB4B, AC007325.3, AC023491.1, COX6A1P2, FARP1, SOX4, TTLL11, WWC3, GPATCH8, PSORS1C1, MAP4K4, SOCS1, SLC61A1, NLRP1, EXTL3, MEIS3, ZNF70, PRADC1P1,
AP1M1, NFATC4, RP11-428G5.7, EFEMP2, ASB6, CTD-2006C1.13, SQSTM1, MIER2, BRI3, ANKS3, FBXL7, BTG4, RPL36AP10, SYN1, FUT5, ARID5B, ZNF222, SNAP23P1, CTD-2302E22.1, SYPL2, INHBE, LYPD4, MYO1C, ASIC1, MAP6D1

Transcription factor: POU6F1 (POU class 6 homeobox 1)
